Organism: Drosophila melanogaster
Source: Alliance of Genome Resources disease annotations
Evidence codes: IEA electronic annotation

Associated genes (1):
- sv (shaven): implicated via orthology, IEA based on PAX2 (Hsa), Pax2 (Mmu)

Disease: renal coloboma syndrome
A syndrome characterized by optic nerve coloboma and renal disease that has material basis in heterozygous mutation in the PAX2 gene on chromosome 10q24.
Identifier: DOID:0090006
Synonyms: CAKUT with or without ocular abnormalities; coloboma of optic nerve with renal disease; Coloboma-Ureteral-Renal Syndrome; CONGENITAL ANOMALIES OF THE KIDNEY AND URINARY TRACT WITH OR WITHOUT OCULAR ABNORMALITIES; isolated renal hypoplasia; Optic coloboma, vesicoureteral reflux, and renal anomalies
Parent terms: is a autosomal dominant disease; is a congenital anomalies of the kidney and urinary tract; is a kidney failure; is a coloboma; is a syndrome
